Organism: Gallus gallus
Source: miEAA, GO Annotations indirect mature

microRNAs (1):
- gga-miR-221-3p

microRNA set: response to fatty acid (GO:0070542)
